# integrin-mediated signaling pathway (GO:0007229)

Organism: Danio rerio
Source: FishEnrichr library GO Biological Process 2018
Set type: genes annotated to a Gene Ontology biological process

Genes (15):
- cdc42 (cell division cycle 42)
- ilk (integrin linked kinase)
- itgb1a (integrin subunit beta 1a)
- itgb1b (integrin subunit beta 1b)
- itgb2 (integrin subunit beta 2)
- itgb3a (integrin subunit beta 3a)
- itgb3b (integrin subunit beta 3b)
- itgb4 (integrin subunit beta 4)
- itgb5 (integrin subunit beta 5)
- itgb6 (integrin subunit beta 6)
- itgb7 (integrin subunit beta 7)
- itgb8 (integrin subunit beta 8)
- itgbl1 (integrin subunit beta like 1)
- ptk6a (PTK6 protein tyrosine kinase 6a)
- ptk6b (PTK6 protein tyrosine kinase 6b)
